# relapsing-remitting multiple sclerosis

Organism: Mus musculus
Source: Alliance of Genome Resources disease annotations
Evidence codes: IEA electronic annotation

A multiple sclerosis that is characterized by relapse (attacks of symptom flare-ups) followed by remission (periods of recovery). Symptoms may vary from mild to severe, and relapses and remissions may last for days or months. More than 80 percent of people who have MS begin with relapsing-remitting cycles.

Associated genes (30):
- Fas (Fas cell surface death receptor): implicated via orthology, IEA based on FAS (Hsa)
- Timd2 (T cell immunoglobulin and mucin domain containing 2): marker via orthology, IEA based on HAVCR1 (Hsa)
- Hspa8 (heat shock protein family A (Hsp70) member 8): marker via orthology, IEA based on HSPA8 (Hsa)
- Chil4 (chitinase-like 4): marker via orthology, IEA based on CHIA (Hsa)
- Nog (noggin): marker via orthology, IEA based on NOG (Hsa)
- Havcr1 (hepatitis A virus cellular receptor 1): marker via orthology, IEA based on HAVCR1 (Hsa)
- Cd36 (CD36 molecule): marker via orthology, IEA based on CD36 (Hsa)
- Cspg4 (chondroitin sulfate proteoglycan 4): implicated via orthology, IEA based on CSPG4 (Hsa)
- Grn (granulin): marker via orthology, IEA based on GRN (Hsa)
- Chia1 (chitinase, acidic 1): marker via orthology, IEA based on CHIA (Hsa)
- Nod2 (nucleotide-binding oligomerization domain containing 2): implicated via orthology, IEA based on NOD2 (Hsa)
- Mmp9 (matrix metallopeptidase 9): marker via orthology, IEA based on MMP9 (Hsa)
- Chil3 (chitinase-like 3): marker via orthology, IEA based on CHIA (Hsa)
- Chil6 (chitinase-like 6): marker via orthology, IEA based on CHIA (Hsa)
- Cd80 (CD80 antigen): marker via orthology, IEA based on CD80 (Hsa)
- Timd5 (T cell immunoglobulin and mucin domain containing 5): marker via orthology, IEA based on HAVCR1 (Hsa)
- Ctss (cathepsin S): marker via orthology, IEA based on CTSS (Hsa)
- Nefl (neurofilament, light polypeptide): marker via orthology, IEA based on NEFL (Hsa)
- Chit1 (chitinase 1): marker via orthology, IEA based on CHIT1 (Hsa)
- Chil5 (chitinase-like 5): marker via orthology, IEA based on CHIA (Hsa)
- Timd6 (T cell immunoglobulin and mucin domain containing 6): marker via orthology, IEA based on HAVCR1 (Hsa)
- Nefh (neurofilament, heavy polypeptide): marker via orthology, IEA based on NEFH (Hsa)
- Mmp19 (matrix metallopeptidase 19): marker via orthology, IEA based on MMP19 (Hsa)
- S100b (S100 protein, beta polypeptide, neural): marker via orthology, IEA based on S100B (Hsa)
- Adamts14 (ADAM metallopeptidase with thrombospondin type 1 motif 14): implicated via orthology, IEA based on ADAMTS14 (Hsa)
- Klc1 (kinesin light chain 1): implicated via orthology, IEA based on KLC1 (Hsa)
- Timp1 (tissue inhibitor of metalloproteinase 1): marker via orthology, IEA based on TIMP1 (Hsa)
- Serpine1 (serine (or cysteine) peptidase inhibitor, clade E, member 1): marker via orthology, IEA based on SERPINE1 (Hsa)
- Chi3l1 (chitinase 3 like 1): marker via orthology, IEA based on CHI3L1 (Hsa)
- Apoa4 (apolipoprotein A-IV): marker via orthology, IEA based on APOA4 (Hsa)

Identifier: DOID:2378
Synonyms: Acute Relapsing Multiple Sclerosis; Relapsing-remitting MS; RRMS
Parent terms: is a multiple sclerosis
